# molybdenum cofactor deficiency type B

Organism: Saccharomyces cerevisiae S288C
Source: Alliance of Genome Resources disease annotations
Evidence codes: IEA electronic annotation

A molybdenum cofactor deficiency that has material basis in homozygous or compound heterozygous mutation in the MOCS2 gene on chromosome 5q11.

Associated genes (1):
- NRK1 (ribosylnicotinamide kinase): implicated via orthology, IEA based on nmrk-1 (Cel)

Identifier: DOID:0111163
Synonyms: combined deficiency of sulfite oxidase, xanthine dehydrogenase and aldehyde oxidase type B; MOCODB; MOCODB1; MOCOD type B; MOCS2-RELATED CONDITION; MOLYBDENUM COFACTOR DEFICIENCY B1
Parent terms: is a molybdenum cofactor deficiency
